PMC8589980-41467 2021 26684 MOESM4 ESM.xlsx-Known HTT Interactors HDinHD-HEK Cells Httex1 72Q-GFP Vs 16Q EPHA3
Homo sapiens, Enrichr library Rummagene kinases

Study: PMC8589980
Set type: gene sets mined from supplementary tables of open-access papers
Resource: https://rummagene.com/

Genes (21):
- TNRC6B (trinucleotide repeat containing adaptor 6B)
- DCTN3 (dynactin subunit 3)
- DNAJA2 (DnaJ heat shock protein family (Hsp40) member A2)
- UBQLN2 (ubiquilin 2)
- PYGL (glycogen phosphorylase L)
- NFYC (nuclear transcription factor Y subunit gamma)
- MAGED1 (MAGE family member D1)
- GTF2F2 (general transcription factor IIF subunit 2)
- HSPA1B (heat shock protein family A (Hsp70) member 1B)
- DNAJA1 (DnaJ heat shock protein family (Hsp40) member A1)
- AP1G1 (adaptor related protein complex 1 subunit gamma 1)
- SCYL2 (SCY1 like pseudokinase 2)
- MLF2 (myeloid leukemia factor 2)
- PTK2 (protein tyrosine kinase 2)
- MED15 (mediator complex subunit 15)
- BMP2K (BMP2 inducible kinase)
- PSMD4 (proteasome 26S subunit ubiquitin receptor, non-ATPase 4)
- PCBP1 (poly(rC) binding protein 1)
- PICALM (phosphatidylinositol binding clathrin assembly protein)
- ARFGAP1 (ARF GTPase activating protein 1)
- FUS (FUS DNA/RNA binding protein)
